Transcription factor: ZNF773 (zinc finger protein 773)
Species: Homo sapiens
Database: ChEA3 tissue library, prostate
Content: genes co-expressed with the factor in samples of this tissue

Co-expressed genes (300):
GTF2IP7, WHAMMP3, ZNF549, CTD-2554C21.2, TEX9, ZNF345, ABRAXAS1, ZNF611, LINC00680, ZNF333, ABCA9, ZNF383, HLA-L, FAM47E, UTS2B, RP11-646I6.3, IGFL4, ZNF667, B4GALNT2, LRP2BP, TPH2, ZNF470, ZNF493, EFCAB6, TIGD1,
CECR7, SBF2, SPATA6L, ZNF154, RP11-226E21.4, KIAA2012, ZFP14, TSPAN10, ZNF200, RP11-9J18.1, RP5-1063M23.3, ZNF19, ZNF506, ZNF529, ASPA, EPC1, POLR1HASP, RP11-308D16.2, ZNF280D, TIAM2, ZNF891, POU5F2, TPTE2P2, CTD-2245F17.3, ZNF141,
ZNF347, CCDC30, USP49, RP11-455G16.1, TCAF2, MBD5, BMS1P1, AMN1, FAM221A, TPTEP1, C2orf92, ERVW-1, CAPS2, CCDC148, NIBAN3, OLA1P3, ZNF519, C12orf76, AL023806.1, SLFN12L, SHC4, NPAP1, SMIM8, EFHC1, SPATA17,
ZNF44, ALG11, KLHL6, MTO1, ZNF431, ZNF382, KATNAL2, TBCK, ACSM2A, CCDC180, ZNF439, KIR3DX1, RRN3P1, CA5B, KLF8, FGF13, CTD-2311M21.2, ZNF670-ZNF695, AC024560.3, PMM2, ZNF233, GALR1, ZNF793, PDE6A, MAGI2,
CCDC122, CCDC125, SPEF2, BAZ2B, NOTCH2NLA, CCDC171, ZNF321P, RP11-726G1.1, ANKLE1, MTRFR, ZNF37A, ZDHHC15, INO80D, ZNF417, DISC1, TYW5, PLA2R1, DYNAP, ADAM32, PPP2R2B, ZNF26, ZNF568, ZNF429, SLC22A25, ITK,
HELB, NXNL2, ZNF555, TTC7B, KLRD1, DNAH7, DDHD1, MACROD2, LRRC37B, TOGARAM2, DCDC1, LRCH3, AC002429.5, ZNF850, ZNF37BP, ZC3H6, WTIP, CHFR, PXYLP1, GADL1, NOPCHAP1, ZNF665, LTO1, FAM153CP, ZNF814,
SLC14A2, TMC2, PLEKHA5, LRRC37BP1, CCDC169, SLC27A5, KIF6, MRPS31P5, CATSPER2, PCDHA4, XKR4, PRDM5, ABCA6, ZNF471, RYR3, ACOT11, HSD17B2, ZC3H12B, KIAA0825, CRYBB2P1, GCC2, EFCAB3, L3MBTL1, INTU, ZNF621,
HTN1, EPB41L4A, AKR1B15, C8orf34, RP11-551L14.4, ZNF562, PDXDC2P, ZNF557, ICA1L, RP11-153M7.3, ZNF675, ZNF445, ZNF283, RP5-1000K24.2, CHST12, ZNF586, HLA-DQA1, MYOM3, RP11-453N18.1, KYNU, RP11-307A17.2, FAM227A, MCF2L2, FRRS1L, ZNF765,
TIMM23B, C4BPB, DPY19L2P2, CACNB4, KCNJ13, SULT1C5P, SLC35A3, CYB5R4, NBPF9, ZNF844, PRDM7, RP11-252A24.2, TRMT44, CYB5R5, RPAP2, CLN5, NPHP3, CDKL5, HYKK, SHPRH, RP11-504P24.3, ZNF674, SCAND2P, DET1, RP11-10O17.1,
ATAD2B, CC2D2A, AC156455.2, HYCC2, DELEC1, EPPIN, FRK, RP11-749H20.3, ZNF585A, REL, ZNF785, RP11-484L7.2, SLC71A3P, RDH16, KRABD4, SCIMP, FSIP2, DMAC2L, AMZ1, INO80C, ZNF677, POC1B, CCDC66, PIGL, ZSCAN5A,
LHFPL5, HTN3, SUZ12P1, TTC34, KCNE4, ZNF224, ANKRD36, PLGLB1, CACNB2, AC007326.1, CARINH, CCSER1, ATXN3, FAM241A, PGBD2, SAG, ZNF483, SMG1P7, ZC3H11D, CTCFL, APOL4, DIP2C-AS1, ZSCAN30, SLC19A3, DRC8,
AP000769.1, ZNF442, MYORG, PAPPA, RP11-568K15.1, MDM4, TET2, EYS, CACNA1A, STK33, MIPOL1, AP3B2, DNAL1, TRMT9B, SCART1, ZNF559-ZNF177, SLC25A16, CHP2, SMAD2, SCIN, LCLAT1, KALRN, SUGT1, HOOK3, ZNF85
